Regulator: mmu-miR-434-5p
Species: Mus musculus
Database: RegNetwork

Targets (101):
- 4921517D22Rik (RIKEN cDNA 4921517D22 gene)
- AA986860 (expressed sequence AA986860)
- Abcc5 (ATP-binding cassette, sub-family C member 5)
- Acvr1 (activin A receptor, type 1)
- Adamts5 (ADAM metallopeptidase with thrombospondin type 1 motif 5)
- Adamts8 (ADAM metallopeptidase with thrombospondin type 1 motif 8)
- Agtr1a (angiotensin II receptor, type 1a)
- AI854703 (expressed sequence AI854703)
- Akip1 (A kinase interacting protein 1)
- Anxa9 (annexin A9)
- Arhgef9 (CDC42 guanine nucleotide exchange factor 9)
- Asap2 (ArfGAP with SH3 domain, ankyrin repeat and PH domain 2)
- B3glct (beta-3-glucosyltransferase)
- Bbs9 (Bardet-Biedl syndrome 9)
- Brd8 (bromodomain containing 8)
- Catsper4 (cation channel, sperm associated 4)
- Catsperg1 (cation channel sperm associated auxiliary subunit gamma 1)
- Ccnj (cyclin J)
- Chmp4c (charged multivesicular body protein 4C)
- Cnbp (cellular nucleic acid binding protein)
- Cnn1 (calponin 1)
- Crem (cAMP responsive element modulator)
- Crisp2 (cysteine-rich secretory protein 2)
- Ctif (CBP80/20-dependent translation initiation factor)
- Dbx2 (developing brain homeobox 2)
- Ddx50 (DExD box helicase 50)
- Dll4 (delta like canonical Notch ligand 4)
- Dtna (dystrobrevin alpha)
- Emcn (endomucin)
- Epc1 (enhancer of polycomb homolog 1)
- Esrp1 (epithelial splicing regulatory protein 1)
- Etaa1 (Ewing tumor-associated antigen 1)
- Gan (giant axonal neuropathy)
- Gdf6 (growth differentiation factor 6)
- Hacd3 (3-hydroxyacyl-CoA dehydratase 3)
- Hoxb13 (homeobox B13)
- Hps5 (HPS5, biogenesis of lysosomal organelles complex 2 subunit 2)
- Il13 (interleukin 13)
- Il1a (interleukin 1 alpha)
- Inava (innate immunity activator)
- Kat6b (K(lysine) acetyltransferase 6B)
- Kcnj14 (potassium inwardly-rectifying channel, subfamily J, member 14)
- Kyat3 (kynurenine aminotransferase 3)
- Lgals8 (lectin, galactose binding, soluble 8)
- Lmnb1 (lamin B1)
- Magee2 (MAGE family member E2)
- Mbtps1 (membrane-bound transcription factor peptidase, site 1)
- Mcrip2 (MAPK regulated corepressor interacting protein 2)
- Mctp1 (multiple C2 domains, transmembrane 1)
- Mobp (myelin-associated oligodendrocytic basic protein)
- Myo5c (myosin VC)
- Myog (myogenin)
- Nf2 (neurofibromin 2)
- Nhsl3 (NHS like 3)
- Nol4 (nucleolar protein 4)
- Nrdc (nardilysin convertase)
- Pag1 (phosphoprotein associated with glycosphingolipid microdomains 1)
- Paip2b (poly(A) binding protein interacting protein 2B)
- Peg12 (paternally expressed 12)
- Pias3 (protein inhibitor of activated STAT 3)
- Ppfibp2 (PTPRF interacting protein, binding protein 2 (liprin beta 2))
- Prdm6 (PR domain containing 6)
- Prps1 (phosphoribosyl pyrophosphate synthetase 1)
- Psd2 (pleckstrin and Sec7 domain containing 2)
- Psd3 (pleckstrin and Sec7 domain containing 3)
- Pum2 (pumilio RNA-binding family member 2)
- Ranbp17 (RAN binding protein 17)
- Rasgrp2 (RAS, guanyl releasing protein 2)
- Rell2 (RELT-like 2)
- Rint1 (RAD50 interactor 1)
- Rtl1 (retrotransposon Gaglike 1)
- Sephs2 (selenophosphate synthetase 2)
- Sertad1 (SERTA domain containing 1)
- Setd3 (SET domain containing 3)
- Slc18a1 (solute carrier family 18 (vesicular monoamine), member 1)
- Smim45 (small integral membrane protein 45)
- Smim48 (small integral membrane protein 48)
- Snapc1 (small nuclear RNA activating complex, polypeptide 1)
- Sncaip (synuclein, alpha interacting protein (synphilin))
- Socs1 (suppressor of cytokine signaling 1)
- Styk1 (serine/threonine/tyrosine kinase 1)
- Syn1 (synapsin I)
- Taf4 (TATA-box binding protein associated factor 4)
- Tdrd9 (tudor domain containing 9)
- Tfap4 (transcription factor AP4)
- Trim2 (tripartite motif-containing 2)
- Trim24 (tripartite motif-containing 24)
- Trim34a (tripartite motif-containing 34A)
- Trpm3 (transient receptor potential cation channel, subfamily M, member 3)
- Ttll10 (tubulin tyrosine ligase-like family, member 10)
- Tut7 (terminal uridylyl transferase 7)
- Uspl1 (ubiquitin specific peptidase like 1)
- Vma22 (vacuolar ATPase assembly factor VMA22)
- Wdr89 (WD repeat domain 89)
- Wfdc15b (WAP four-disulfide core domain 15B)
- Xylt2 (xylosyltransferase II)
- Zbtb18 (zinc finger and BTB domain containing 18)
- Zbtb8b (zinc finger and BTB domain containing 8b)
- Zfp287 (zinc finger protein 287)
- Zfp592 (zinc finger protein 592)
- Zfp866 (zinc finger protein 866)
